MP:0010454 abnormal truncus arteriosus septation
Mus musculus, Enrichr library MGI Mammalian Phenotype 2017

Set type: genes associated with a phenotype

Genes (24):
- Aldh1a2 (aldehyde dehydrogenase family 1, subfamily A2)
- Atmin (ATM interactor)
- Cfc1 (cryptic, EGF-CFC family member 1)
- Cited2 (Cbp/p300-interacting transactivator, with Glu/Asp-rich carboxy-terminal domain, 2)
- Fbln1 (fibulin 1)
- Fgf8 (fibroblast growth factor 8)
- Fgfr2 (fibroblast growth factor receptor 2)
- Fuz (fuzzy planar cell polarity protein)
- Gata4 (GATA binding protein 4)
- Jun (Jun proto-oncogene, AP-1 transcription factor subunit)
- Tbx1 (T-box 1)
- Ltbp1 (latent transforming growth factor beta binding protein 1)
- Map2k5 (mitogen-activated protein kinase kinase 5)
- Ntrk3 (neurotrophic tyrosine kinase, receptor, type 3)
- Rxra (retinoid X receptor alpha)
- Smad6 (SMAD family member 6)
- Sox11 (SRY (sex determining region Y)-box 11)
- Ssr1 (signal sequence receptor, alpha)
- Tbx2 (T-box 2)
- Tfap2a (transcription factor AP-2, alpha)
- Tgfb2 (transforming growth factor, beta 2)
- Tgfbr3 (transforming growth factor, beta receptor III)
- Vegfa (vascular endothelial growth factor A)
- Wdpcp (WD repeat containing planar cell polarity effector)
